PMC10236829-12885 2023 10961 MOESM5 ESM.pdf-28-CDK1 CDK1
Homo sapiens, Enrichr library Rummagene kinases

Study: PMC10236829
Set type: gene sets mined from supplementary tables of open-access papers
Resource: https://rummagene.com/

Genes (12):
- BMP15 (bone morphogenetic protein 15)
- NKX2-3 (NK2 homeobox 3)
- GDF9 (growth differentiation factor 9)
- MTTP (microsomal triglyceride transfer protein)
- SRSF6 (serine and arginine rich splicing factor 6)
- RPSA (ribosomal protein SA)
- CTLA4 (cytotoxic T-lymphocyte associated protein 4)
- RPSA2 (ribosomal protein SA 2)
- MFAP2 (microfibril associated protein 2)
- SNAI2 (snail family transcriptional repressor 2)
- HRAS (HRas proto-oncogene, GTPase)
- ACO1 (aconitase 1)
